Organism: Xenopus tropicalis
Source: Alliance of Genome Resources disease annotations
Evidence codes: IEA electronic annotation

Associated genes (1):
- unc13a (unc-13 homolog A): implicated via orthology, IEA based on UNC13A (Hsa)

Disease: intellectual developmental disorder with seizures and dysmorphic facies
An autosomal dominant intellectual developmental disorder characterized by mildly impaired intellectual development, learning difficulties, and early-onset seizures that are well controlled by medication that has material basis in heterozygous mutation in the UNC13A gene on chromosome 19p13.
Identifier: DOID:0061254
Parent terms: is a autosomal dominant intellectual developmental disorder
